Organism: Homo sapiens
Source: Enrichr library Human Phenotype Ontology
Set type: genes associated with a phenotype
Resource: http://www.human-phenotype-ontology.org/

Genes (12):
SYNJ1, NPC1, GBA1, C9orf72, ATP13A2, PRNP, ROBO3, MAPT, DCTN1, PLA2G6, NPC2, VAMP1

Gene list: Supranuclear gaze palsy (HP:0000605)
